Phenotype: cell cycle progression through the G2/M phase transition: premature
Species: Saccharomyces cerevisiae S288C
Database: Saccharomyces Genome Database phenotype annotations
Description: Progression of cells from G2 phase to M phase of the mitotic cell cycle.

Genes whose perturbation gives this phenotype (1):
- SWE1 (tyrosine protein kinase SWE1): null, classical genetics, alpha-factor block release, As measured by percentage of cells with short spindles and plotted against time PMID:12593792; null, classical genetics, alpha-factor block release, Similar phenotype observed for Swe1-18A (18 sites phosphorylated by Clb2/Cdc28 replaced by Ala), per PMID:16096060
